# response to mechanical stimulus

Organism: Arabidopsis thaliana
Source: Gene Ontology annotations
Aspect: biological process
Evidence codes: IDA direct assay; IEP expression pattern; IGI genetic interaction; IMP mutant phenotype; TAS traceable author statement

Any process that results in a change in state or activity of a cell or an organism (in terms of movement, secretion, enzyme production, gene expression, etc.) as a result of a mechanical stimulus.

Genes annotated directly (16):
- ACS6 (1-aminocyclopropane-1-carboxylic acid (acc) synthase 6): acts upstream of or within, IEP PMID:10080689
- AT5G58950 (Protein kinase superfamily protein): involved in, IDA PMID:38364992
- AXR4 (alpha/beta-Hydrolases superfamily protein): acts upstream of or within, IMP PMID:9847088
- CAM1 (calmodulin 1): acts upstream of or within, IEP PMID:2302732
- FLA11 (FASCICLIN-like arabinogalactan-protein 11): acts upstream of or within, IMP PMID:34862967
- FTSZ1-1 (homolog of bacterial cytokinesis Z-ring protein FTSZ 1-1): acts upstream of or within, IGI with ARC3 PMID:40513778
- FTSZ2-1 (Tubulin/FtsZ family protein): acts upstream of or within, IGI with ARC3 PMID:40513778
- MEK1 (MAP kinase/ ERK kinase 1): involved in, IDA PMID:38364992
- MKK2 (MAP kinase kinase 2): involved in, IDA PMID:38364992
- REF6 (relative of early flowering 6): acts upstream of or within, IEP PMID:11950988
- SNAP33 (soluble N-ethylmaleimide-sensitive factor adaptor protein 33): acts upstream of or within, IEP PMID:12746539
- SYTA (synaptotagmin A): acts upstream of or within, IMP PMID:25792253
- TCH2 (EF hand calcium-binding protein family): acts upstream of or within, TAS PMID:1373491; IEP PMID:16113225
- TCH3 (Calcium-binding EF hand family protein): acts upstream of or within, IEP PMID:7827491
- TCH4 (Xyloglucan endotransglucosylase/hydrolase family protein): acts upstream of or within, IEP PMID:9414546
- XTH4 (xyloglucan endotransglucosylase/hydrolase 4): acts upstream of or within, IEP PMID:8696366

Further genes annotated to more specific terms (11):
AT2G48060 AT4G18570 AT5G55860 EB1a EB1B EB1C GLR3.4 MCA1 MSL10 MSL9 VIP1

Identifier: GO:0009612
Synonyms: mechanical stimulus response
Parent terms: is a response to external stimulus; is a response to abiotic stimulus
Child terms with annotated genes: thigmotropism (5); detection of mechanical stimulus (3); cellular response to mechanical stimulus (4)
